Organism: Mus musculus
Source: Enrichr library MGI Mammalian Phenotype 2017
Set type: genes associated with a phenotype

Genes (11):
Tbx15, Hoxd9, Amer1, Pax1, Foxc1, Nabp2, Stac3, Ostm1, Tent5a, Nsun2, Cpap

Set: MP:0004353 abnormal deltoid tuberosity morphology
